N-acetylglucosamine deacetylase activity
Macaca mulatta, Gene Ontology annotations

Catalysis of the reaction: N-acetyl-D-glucosamine + H2O = D-glucosamine + acetate.

Identifier: GO:0050119
Parent terms: is a hydrolase activity, acting on carbon-nitrogen (but not peptide) bonds, in linear amides; is a deacetylase activity
Aspect: molecular function
Evidence codes: IEA electronic annotation

Genes annotated directly (2):
- NDST4 (N-deacetylase and N-sulfotransferase 4): enables, IEA
- NDST2 (N-deacetylase and N-sulfotransferase 2): enables, IEA
